GO term: negative regulation by host of viral glycoprotein metabolic process
Species: Homo sapiens
Database: Gene Ontology annotations
Description: A process in which a host organism stops, prevents or reduces the frequency, rate or extent of viral glycoprotein metabolic process.
Identifier: GO:0044871
Parent terms: is a host-mediated suppression of viral proces; is a modulation by host of viral glycoprotein metabolic process; is a negative regulation of viral process; is a negative regulation of glycoprotein metabolic process
Aspect: biological process
Evidence codes: IDA direct assay

Genes annotated directly (2):
- APCS (amyloid P component, serum): involved in, IDA (has input UniProtKB:Q75VQ4) in interaction with taxon 387139 PMID:23544079
- PTX3 (pentraxin 3): involved in, IDA (has input UniProtKB:Q75VQ4) in interaction with taxon 387139 PMID:23544079
